Disease: developmental and epileptic encephalopathy 64
Species: Rattus norvegicus
Database: Rat Genome Database disease ontology annotations
Description: A developmental and epileptic encephalopathy characterized by infantile onset of seizures, severe intellectual disabilities, impaired motor functions, movement disorders, and postnatal microcephaly that has material basis in heterozygous mutation in the RHOBTB2 gene on chromosome 8p21.
Identifier: DOID:0070375
Synonyms: DEE64; early infantile epileptic encephalopathy 64; EIEE64; RHOBTB2-RELATED CONDITION
Parent terms: is a early infantile epileptic encephalopathy; is a autosomal dominant disease; is a developmental and epileptic encephalopathy
Evidence codes: ISO sequence orthology

Genes annotated directly (2):
- Rhobtb2 (Rho-related BTB domain containing 2): ISO from OMIM; ISO from ClinVar PMID:18298893
- Scn8a (sodium voltage-gated channel alpha subunit 8): ISO from ClinVar PMID:25741868
